PMC6803376 F5
Homo sapiens, Enrichr library PFOCR Pathways 2023

Study: PMC6803376
Set type: genes read from a pathway figure of a published paper
Resource: https://pfocr.wikipathways.org/

Genes (16):
- BMP4 (bone morphogenetic protein 4)
- TSC2 (TSC complex subunit 2)
- AKT3 (AKT serine/threonine kinase 3)
- PTEN (phosphatase and tensin homolog)
- NODAL (nodal growth differentiation factor)
- RHEB (Ras homolog, mTORC1 binding)
- SMAD4 (SMAD family member 4)
- SMAD1 (SMAD family member 1)
- TSC1 (TSC complex subunit 1)
- TAFAZZIN (tafazzin, phospholipid-lysophospholipid transacylase)
- AMOT (angiomotin)
- YWHAG (tyrosine 3-monooxygenase/tryptophan 5-monooxygenase activation protein gamma)
- RPTOR (regulatory associated protein of MTOR complex 1)
- RICTOR (RPTOR independent companion of MTOR complex 2)
- SGK1 (serum/glucocorticoid regulated kinase 1)
- MTOR (mechanistic target of rapamycin kinase)
